Transcription factor: STAT5A (signal transducer and activator of transcription 5A)
Species: Homo sapiens
Database: TFLink, small-scale evidence

Targets (41):
- BCL2 (BCL2 apoptosis regulator): chromatin immunoprecipitation assay, inferred by curator [GTRD, ReMap, TRED]; PMID 29126285, 27924024, 17202159
- BCL2L1 (BCL2 like 1): chromatin immunoprecipitation assay, inferred by curator [GTRD, KEGG_via_DoRothEA, TFactS_via_DoRothea, TRED, TRRUST]; PMID 11756417, 27899662, 22761861, 27924024, 17202159, 29087512
- BCL6 (BCL6 transcription repressor): chromatin immunoprecipitation assay, inferred by curator [GTRD, ReMap, TFactS_via_DoRothea, TRRUST]; PMID 29126285, 23716595, 16819511, 22761861, 15711548, 27924024 and 1 more
- CCND1 (cyclin D1): chromatin immunoprecipitation assay, inferred by curator [GTRD, KEGG_via_DoRothEA, TRED, TRRUST]; PMID 14645506, 27899662, 27924024, 17202159, 29087512
- CCND2 (cyclin D2): chromatin immunoprecipitation assay, inferred by curator [GTRD, KEGG_via_DoRothEA, ReMap, TRED, TRRUST]; PMID 29126285, 27899662, 22723377, 27924024, 17202159, 29087512
- CCND3 (cyclin D3): chromatin immunoprecipitation assay, inferred by curator [GTRD, ReMap, TRED]; PMID 29126285, 27924024, 17202159
- CD40 (CD40 molecule): chromatin immunoprecipitation assay, inferred by curator [GTRD, TRED]; PMID 27924024, 17202159
- CDKN2B (cyclin dependent kinase inhibitor 2B): inferred by curator [TRRUST]; PMID 29087512, 22723377
- CEL (carboxyl ester lipase): inferred by curator [TRED]; PMID 17202159; chromatin immunoprecipitation assay, inferred by curator [ReMap, TRED, TRRUST]; PMID 17202159, 29087512, 9841868, 29126285
- COPS2 (COP9 signalosome subunit 2): chromatin immunoprecipitation assay, inferred by curator [GTRD, ReMap, TRED, TRRUST]; PMID 29126285, 16832345, 15746097, 27924024, 17202159, 29087512
- CSN2 (casein beta): inferred by curator [KEGG_via_DoRothEA, TRED, TRRUST]; PMID 27899662, 16832345, 15746097, 17202159, 29087512
- DAND5 (DAN domain BMP antagonist family member 5): inferred by curator [TRRUST]; PMID 17922009, 29087512
- EGFR (epidermal growth factor receptor): inferred by curator [TRED]; PMID 17202159
- ESR1 (estrogen receptor 1): chromatin immunoprecipitation assay, inferred by curator [GTRD, KEGG_via_DoRothEA, TRED, TRRUST]; PMID 27899662, 27924024, 17202159, 29087512, 11731618
- ESR2 (estrogen receptor 2): chromatin immunoprecipitation assay, inferred by curator [GTRD, TRED]; PMID 27924024, 17202159
- EXOC3 (exocyst complex component 3): chromatin immunoprecipitation assay, inferred by curator [GTRD, TRED]; PMID 27924024, 17202159
- FCGR1A (Fc gamma receptor Ia): inferred by curator [TFactS_via_DoRothea]; PMID 22761861, 10820245
- FOSL2 (FOS like 2, AP-1 transcription factor subunit): chromatin immunoprecipitation assay, inferred by curator [GTRD, IntAct_via_DoRothEA]; PMID 27924024, 24587342, 24234451
- HRH1 (histamine receptor H1): chromatin immunoprecipitation assay, inferred by curator [GTRD, TRRUST]; PMID 27924024, 29087512, 24535227
- IFNG (interferon gamma): inferred by curator [TRED, TRRUST]; PMID 17202159, 29087512, 15528362
- IGF1 (insulin like growth factor 1): chromatin immunoprecipitation assay, electrophoretic mobility shift assay, inferred by curator [GTRD, HTRI, ReMap, TRED]; PMID 15677453, 29126285, 27924024, 17202159, 22900683
- IL2RA (interleukin 2 receptor subunit alpha): chromatin immunoprecipitation assay, inferred by curator [GTRD, IntAct_via_DoRothEA, KEGG_via_DoRothEA, TRED]; PMID 24234451, 27899662, 11485747, 27924024, 17202159
- IL6 (interleukin 6): inferred by curator [TRED]; PMID 17202159
- IL6ST (interleukin 6 cytokine family signal transducer): chromatin immunoprecipitation assay, inferred by curator [GTRD, TFactS_via_DoRothea, TRED]; PMID 9169475, 22761861, 17202159, 27924024
- IRF1 (interferon regulatory factor 1): chromatin immunoprecipitation assay, inferred by curator [FANTOM4_via_DoRothEA, GTRD, KEGG_via_DoRothEA, ReMap]; PMID 29126285, 27899662, 20211142, 10358173, 27924024, 10068671
- LONP1 (lon peptidase 1, mitochondrial): chromatin immunoprecipitation assay, inferred by curator [GTRD, ReMap, TFactS_via_DoRothea]; PMID 22761861, 15528381, 29126285, 27924024
- MET (MET proto-oncogene, receptor tyrosine kinase): inferred by curator [TRED]; PMID 17202159
- MUC1 (mucin 1, cell surface associated): chromatin immunoprecipitation assay, inferred by curator [GTRD, ReMap, TFactS_via_DoRothea, TRED]; PMID 11084045, 29126285, 22761861, 27924024, 17202159
- MYD88 (MYD88 innate immune signal transduction adaptor): chromatin immunoprecipitation assay, inferred by curator [GTRD, TFactS_via_DoRothea]; PMID 22761861, 27924024, 7567467
- OSM (oncostatin M): chromatin immunoprecipitation assay, inferred by curator [GTRD, ReMap, TRED]; PMID 29126285, 27924024, 17202159
- PAX5 (paired box 5): chromatin immunoprecipitation assay, inferred by curator [GTRD, ReMap, TRED]; PMID 29126285, 27924024, 17202159
- PIM1 (Pim-1 proto-oncogene, serine/threonine kinase): chromatin immunoprecipitation assay, inferred by curator [GTRD, ReMap, TRED]; PMID 29126285, 27924024, 17202159
- PRF1 (perforin 1): chromatin immunoprecipitation assay, inferred by curator [GTRD, TFactS_via_DoRothea, TRED]; PMID 17202159, 22761861, 10072525, 27924024
- PTTG1IP (PTTG1 interacting protein): chromatin immunoprecipitation assay, inferred by curator [GTRD, TRED]; PMID 27924024, 17202159
- RAD51 (RAD51 recombinase): chromatin immunoprecipitation assay, inferred by curator [GTRD, TFactS_via_DoRothea]; PMID 22761861, 16398215, 27924024
- RNMT (RNA guanine-7 methyltransferase): chromatin immunoprecipitation assay, inferred by curator [GTRD, TRED]; PMID 27924024, 17202159
- SP1 (Sp1 transcription factor): chromatin immunoprecipitation assay, inferred by curator [GTRD, TRRUST]; PMID 17922009, 29087512, 27924024
- STK11 (serine/threonine kinase 11): chromatin immunoprecipitation assay, inferred by curator [GTRD, TRRUST]; PMID 24913037, 29087512, 27924024
- SUMO1 (small ubiquitin like modifier 1): chromatin immunoprecipitation assay, inferred by curator [GTRD, TRRUST]; PMID 29087512, 22723377, 27924024
- TIMP3 (TIMP metallopeptidase inhibitor 3): inferred by curator [TRED]; PMID 17202159
- TNF (tumor necrosis factor): chromatin immunoprecipitation assay, inferred by curator [GTRD, ReMap, TRED]; PMID 29126285, 27924024, 17202159
